# positive regulation of hindgut contraction

Organism: Mus musculus
Source: Gene Ontology annotations
Aspect: biological process
Evidence codes: IEA electronic annotation; ISO sequence orthology

Any process that increases the frequency, rate or extent of muscle contraction of the hindgut, the posterior part of the alimentary canal, including the rectum, and the large intestine.

Genes annotated directly (2):
- Oxt (oxytocin): involved in, ISO; IEA
- Pawr (pro-apoptotic WT1 regulator): involved in, ISO

Identifier: GO:0060450
Parent terms: is a regulation of hindgut contraction; is a positive regulation of smooth muscle contraction; is a positive regulation of digestive system process
Regulates: positively regulates hindgut contraction
